Organism: Homo sapiens
Source: miEAA, miRTarBase mature

microRNAs (30):
hsa-miR-1225-3p hsa-miR-1233-3p hsa-miR-1827 hsa-miR-1910-3p hsa-miR-199a-5p hsa-miR-199b-5p hsa-miR-24-3p hsa-miR-26b-5p hsa-miR-30a-3p hsa-miR-30d-3p hsa-miR-30e-3p hsa-miR-3157-5p hsa-miR-323a-5p hsa-miR-335-3p hsa-miR-3612 hsa-miR-383-3p hsa-miR-3910 hsa-miR-4284 hsa-miR-4302 hsa-miR-433-5p hsa-miR-4433a-3p hsa-miR-4691-3p hsa-miR-4786-5p hsa-miR-650 hsa-miR-6511a-5p
hsa-miR-665 hsa-miR-6807-5p hsa-miR-6840-3p hsa-miR-7977 hsa-miR-876-3p

microRNA set: PDE11A
